microRNA set: calcium-dependent protein kinase C activity (GO:0004698)
Species: Mus musculus
Database: miEAA, GO Annotations indirect mature

microRNAs (11):
- mmu-miR-297b-3p
- mmu-miR-3086-3p
- mmu-miR-362-5p
- mmu-miR-466a-3p
- mmu-miR-466d-3p
- mmu-miR-466e-3p
- mmu-miR-466n-3p
- mmu-miR-467g
- mmu-miR-669f-3p
- mmu-miR-669m-3p
- mmu-miR-741-3p
